Organism: Canis lupus familiaris
Source: Gene Ontology annotations
Aspect: biological process
Evidence codes: IBA biological aspect of ancestor; IEA electronic annotation

Genes annotated directly (3):
- HENMT1 (HEN methyltransferase 1): involved in, IBA; IEA
- PRKRA (protein activator of interferon induced protein kinase EIF2AK2): involved in, IBA; IEA
- TARBP2 (TARBP2 subunit of RISC loading complex): involved in, IBA; IEA

Genes annotated directly: involved in, IEA (4):
TSNAX, A0A8I3MZW6, DICER1, TERT

GO term: siRNA processing
A process leading to the generation of a functional small interfering RNA (siRNA). Includes the cleavage of double-stranded RNA to form small interfering RNA molecules (siRNAs) of 21-23 nucleotides. May also include amplification of the siRNA by RNA-directed RNA polymerase.
Identifier: GO:0030422
Synonyms: chromatin silencing by small RNA, production of guide RNAs; chromatin silencing by small RNA, production of siRNA; production of guide RNAs involved in chromatin silencing by small RNA; production of guide RNAs involved in RNA interference; production of siRNA involved in chromatin silencing by small RNA; production of siRNA involved in post-transcriptional gene silencing by RNA
Parent terms: is a regulatory ncRNA processing
